microRNA set: LDLRAD3
Species: Homo sapiens
Database: miEAA, NPInter mature

microRNAs (37):
- hsa-miR-329-3p
- hsa-miR-26b-3p
- hsa-miR-3189-3p
- hsa-miR-520f-3p
- hsa-miR-4302
- hsa-miR-1205
- hsa-miR-29b-2-5p
- hsa-miR-452-3p
- hsa-miR-626
- hsa-miR-589-3p
- hsa-miR-200c-3p
- hsa-miR-454-3p
- hsa-miR-588
- hsa-miR-515-3p
- hsa-miR-3139
- hsa-miR-744-3p
- hsa-miR-1229-3p
- hsa-miR-429
- hsa-miR-1231
- hsa-miR-4273
- hsa-miR-496
- hsa-miR-9-3p
- hsa-miR-892b
- hsa-miR-323b-3p
- hsa-miR-200b-3p
- hsa-miR-199a-3p
- hsa-miR-4283
- hsa-miR-130a-3p
- hsa-miR-202-3p
- hsa-miR-363-3p
- hsa-miR-199b-3p
- hsa-miR-138-2-3p
- hsa-miR-33b-3p
- hsa-miR-516b-3p
- hsa-miR-519e-3p
- hsa-miR-654-3p
- hsa-miR-154-3p
